Lentzea aerocolonigenes: curated Gene Ontology annotations
Source: UniProt-GOA
Evidence codes: EXP inferred from experiment; IDA direct assay

FAD binding (molecular function, GO:0071949)
- rebO (Flavin-dependent L-tryptophan oxidase RebO): enables, IDA PMID:16313168

demethylrebeccamycin--D-glucose O-methyltransferase activity (molecular function, GO:0102082)
- rebM (Demethylrebeccamycin-D-glucose O-methyltransferase): enables, EXP PMID:18502766

heme binding (molecular function, GO:0020037)
- rebD (Dichlorochromopyrrolate synthase): enables, IDA PMID:16313168

oxidoreductase activity, acting on X-H and Y-H to form an X-Y bond, with oxygen as acceptor (molecular function, GO:0046993)
- rebD: enables, IDA PMID:16313168

oxidoreductase activity, acting on the CH-NH2 group of donors, oxygen as acceptor (molecular function, GO:0016641)
- rebO: enables, IDA PMID:15743957

riboflavin reductase (NADPH) activity (molecular function, GO:0042602)
- rbmH (Flavin reductase (NADPH)): enables, IDA PMID:15743914

type II site-specific deoxyribonuclease activity (molecular function, GO:0009036)
- naeIR (Type II restriction enzyme NaeI): enables, EXP PMID:7892605; enables, EXP PMID:8932368
